saccharopine dehydrogenase activity (GO:0004753)
Mus musculus, miEAA, GO Annotations indirect mature

microRNAs (2):
mmu-miR-1953, mmu-miR-382-5p
